response to calcium ion
Xenopus tropicalis, Gene Ontology annotations

Any process that results in a change in state or activity of a cell or an organism (in terms of movement, secretion, enzyme production, gene expression, etc.) as a result of a calcium ion stimulus.

Identifier: GO:0051592
Synonyms: response to Ca2+ ion
Parent terms: is a response to metal ion
Child terms with annotated genes: detection of calcium ion (5); cellular response to calcium ion (12)
Aspect: biological process
Evidence codes: IEA electronic annotation

Genes annotated directly (1):
- pdcd6 (programmed cell death 6): acts upstream of or within, IEA

Further genes annotated to more specific terms (17):
slc25a24, cpne4, rasal1, casr, rasa4, cpne9, adgrv1, kcnmb2, cpne1, cpne5, cpne3, kcnmb4, cpne8, kcnmb1, cpne2, kcnmb3, cpne7
